Organism: Homo sapiens
Source: Human Phenotype Ontology gene annotations

Genes with this phenotype in their diseases (2):
- FGFR2 (fibroblast growth factor receptor 2): Apert syndrome (OMIM:101200)
- HOXA13 (homeobox A13): hand-foot-genital syndrome (OMIM:140000, 1/1)

Phenotype: Broad distal hallux
Identifier: HP:0008111
Synonyms: Broad distal big toe
Parent terms: is a Broad hallux
